GO term: anterograde dendritic transport of neurotransmitter receptor complex
Species: Danio rerio
Database: Gene Ontology annotations
Description: The directed movement of a neurotransmitter receptor complex along microtubules in nerve cell dendrites towards the postsynapse.
Identifier: GO:0098971
Parent terms: is a receptor localization to synapse; is a anterograde dendritic transport
Aspect: biological process
Evidence codes: IBA biological aspect of ancestor

Genes annotated directly (3):
- kif17 (kinesin family member 17): involved in, IBA
- kif5aa (kinesin family member 5A, a): involved in, IBA
- kif5c (kinesin family member 5C): involved in, IBA
